Organism: Bos taurus
Source: Gene Ontology annotations
Aspect: molecular function
Evidence codes: IBA biological aspect of ancestor

Genes annotated directly (1):
- CYP27C1 (cytochrome P450 family 27 subfamily C member 1): enables, IBA

GO term: all-trans retinol 3,4-desaturase activity
Catalysis of the reaction: all-trans-retinol + 2 H+ + O2 + 2 reduced [adrenodoxin] = all-trans-3,4-didehydro retinol + 2 H2O + 2 oxidized [adrenodoxin].
Identifier: GO:0061896
Parent terms: is a oxidoreductase activity, acting on paired donors, with incorporation or reduction of molecular oxygen
